PSMD4 (Homo sapiens): relations recorded in curated interaction databases

PSMD4 interacts with AAK1 (IntAct/BioGRID) [PMID 32707033]; ABCE1 (BioGRID) [PMID 25659154]; ABL1 (BioGRID) [PMID 16678104]; ACBD5 (BioGRID) [PMID 34079125]; ACO2 (BioGRID) [PMID 12601813, 27684187]; ACOT7 (BioGRID) [PMID 35008187]; ACTB (IntAct/BioGRID) [PMID 26496610]; ADRM1 (IntAct/BioGRID/HPRD) [PMID 16815440, 16990800, 17139257, 24121268, 24429290, 24811749 and 5 more]; AGRN (BioGRID) [PMID 29872149]; AHCYL1 (BioGRID) [PMID 26344197]; AHCYL2 (BioGRID) [PMID 26344197]; AHR (BioGRID) [PMID 17392787]; AIFM1 (BioGRID) [PMID 33961781]; AIMP2 (BioGRID) [PMID 26344197]; AKIRIN2 (BioGRID) [PMID 34711951]; ALB (BioGRID) [PMID 12601813]; ALDOA (BioGRID) [PMID 12601813]; ANKRD13A (BioGRID) [PMID 26344197]; ANKRD13B (BioGRID) [PMID 26344197]; AP2B1 (BioGRID) [PMID 34079125]; APP (BioGRID) [PMID 21832049]; AQP4 (BioGRID) [PMID 18836575]; ARFGEF2 (BioGRID) [PMID 35271311]; ARMC5 (BioGRID) [PMID 35687106]; ATF2 (BIND) [PMID 15546613].
PSMD4 interacts with ATG16L1 (BioGRID) [PMID 30196744]; ATP5F1A (BioGRID) [PMID 12601813]; ATP5F1B (BioGRID) [PMID 12601813]; ATXN3 (BioGRID) [PMID 30455355]; BAG1 (BioGRID) [PMID 33961781]; BAG6 (BioGRID) [PMID 31647545]; BAP1 (IntAct/BioGRID) [PMID 27705803]; BASP1 (BioGRID) [PMID 35831314]; BCAP31 (BioGRID) [PMID 34079125]; BCAR1 (IntAct) [PMID 28007913]; BCL6 (BioGRID) [PMID 35008187]; BIRC3 (BioGRID) [PMID 30948266]; BRCA1 (BioGRID) [PMID 26831064]; BRD4 (BioGRID) [PMID 31239290, 35987950]; BTRC (BioGRID) [PMID 19240029, 22350919]; C3orf62 (IntAct) [PMID 35016035]; CAD (BioGRID) [PMID 26344197]; CAPZA2 (IntAct/BioGRID) [PMID 26496610]; CBX3 (BioGRID) [PMID 35831314]; CCAR1 (BioGRID) [PMID 26344197]; CCDC74A (BioGRID) [PMID 33961781]; CCDC74B (IntAct/BioGRID) [PMID 26186194, 28514442, 33961781]; CCDC92 (IntAct/BioGRID) [PMID 26186194, 28514442, 33961781]; CCNA2 (BioGRID) [PMID 18485873]; CCNF (BioGRID) [PMID 33729478, 36114006].
PSMD4 interacts with CDK7 (BioGRID) [PMID 36042349]; CDK9 (BioGRID) [PMID 27684187]; CFTR (IntAct/BioGRID) [PMID 26618866, 35156780, 36012204]; CKM (BioGRID) [PMID 12601813]; CKMT2 (BioGRID) [PMID 12601813]; CRYAB (BioGRID) [PMID 12601813]; CTNNB1 (BioGRID) [PMID 27684187, 34079125]; CUL1 (BioGRID) [PMID 16759355, 27114451]; CUL2 (IntAct/BioGRID) [PMID 21145461]; CUL7 (BioGRID) [PMID 31343991]; CYLD (BioGRID) [PMID 27591049, 31067453]; CYP2C9 (BioGRID) [PMID 34079125]; CYP8B1 (BioGRID) [PMID 20059542]; DCLRE1B (IntAct/HPRD) [PMID 16990800]; DCTN2 (BioGRID) [PMID 22939629]; DDA1 (BioGRID) [PMID 37689310]; DDI1 (BioGRID) [PMID 27114451]; DDI2 (BioGRID) [PMID 27114451]; DDRGK1 (BioGRID) [PMID 32807901]; DESI1 (BioGRID) [PMID 29666234]; DHFR2 (BioGRID) [PMID 34079125]; DHRS9 (HPRD) [PMID 16990800, 17911097]; DIO2 (BioGRID) [PMID 24196352]; DIRAS3 (BioGRID) [PMID 34079125]; DLD (IntAct/BioGRID) [PMID 12601813, 29128334].
PSMD4 interacts with DYNC1I2 (BioGRID) [PMID 35831314]; E2F1 (BIND) [PMID 11799066, 11799067, 15706352, 15731768]; E2F2 (BIND) [PMID 15706352]; E2F3 (BIND) [PMID 15706352]; E2F4 (BIND) [PMID 11799066, 11799067, 15525513, 15706352, 15782160, 15861133]; ECPAS (IntAct/BioGRID) [PMID 20682791, 24811749, 27114451]; ECT2 (BioGRID) [PMID 22990118]; EGFR (IntAct/BioGRID) [PMID 20029029, 31980649]; EGLN3 (BioGRID) [PMID 26972000]; EGR2 (BIND) [PMID 11909874]; EGR3 (BIND) [PMID 11909874]; EIF5A (BioGRID) [PMID 27114451]; ELOC (IntAct/HPRD) [PMID 16990800]; ELP1 (BioGRID) [PMID 26344197]; EPM2A (BioGRID) [PMID 28675297]; ESR2 (IntAct/BioGRID) [PMID 25604459, 29509190]; FAM90A1 (IntAct) [PMID 35016035]; FBXO25 (BioGRID) [PMID 20473970, 23940030]; FBXO6 (BioGRID) [PMID 22268729]; FKBP8 (BioGRID) [PMID 17573772]; FLOT1 (BioGRID) [PMID 18164080]; FOXM1 (BIND) [PMID 15654331]; FZR1 (BioGRID) [PMID 33306668]; GFPT1 (BioGRID) [PMID 26344197]; GGA1 (BioGRID) [PMID 33961781].
PSMD4 interacts with GJA1 (BioGRID) [PMID 24256120]; GJD3 (BioGRID) [PMID 34079125]; GNB5 (IntAct/BioGRID) [PMID 21988832]; GNS (BioGRID) [PMID 35831314]; GOLGA2 (IntAct/BioGRID) [PMID 29568061, 34079125]; GOT2 (BioGRID) [PMID 12601813]; GSN (BioGRID) [PMID 12601813]; H2AC4 (BioGRID) [PMID 28988533]; H2AC8 (BioGRID) [PMID 28988533]; H2BC3 (BioGRID) [PMID 28988533]; H3C1 (BioGRID) [PMID 26527279]; H3C10 (BioGRID) [PMID 26527279]; H3C11 (BioGRID) [PMID 26527279]; H3C12 (BioGRID) [PMID 26527279]; H3C2 (BioGRID) [PMID 26527279]; H3C3 (BioGRID) [PMID 26527279]; H3C4 (BioGRID) [PMID 26527279]; H3C6 (BioGRID) [PMID 26527279]; H3C7 (BioGRID) [PMID 26527279]; H3C8 (BioGRID) [PMID 26527279]; HADHA (BioGRID) [PMID 12601813]; HERC3 (BioGRID) [PMID 26476452]; HEXIM1 (BioGRID) [PMID 29845934]; HIF1AN (BioGRID) [PMID 26972000]; HLA-B (IntAct) [PMID 17353931].
PSMD4 interacts with HNF4A (BIND) [PMID 14988562]; HNRNPF (BioGRID) [PMID 35831314]; HSP90AA1 (BioGRID) [PMID 27114451]; HSP90AB1 (BioGRID) [PMID 27114451]; HSPA1A (BioGRID) [PMID 27114451, 32687490]; HSPA1B (BioGRID) [PMID 27114451, 32687490]; HSPA4 (BioGRID) [PMID 19349277]; HSPA7 (BioGRID) [PMID 27114451, 32687490]; HSPA8 (BioGRID) [PMID 27684187, 32687490]; HTT (IntAct) [PMID 17500595, 32814053]; HUWE1 (BioGRID) [PMID 23209776]; ID1 (IntAct/BioGRID/HPRD) [PMID 9235903, 17891176]; IDH3A (BioGRID) [PMID 12601813]; IFITM1 (BioGRID) [PMID 34709727]; IFITM3 (IntAct/BioGRID) [PMID 30833792, 34709727]; IMPDH2 (BioGRID) [PMID 34079125]; INS (BioGRID) [PMID 32457219]; INSIG2 (BioGRID) [PMID 19815544]; IQCJ-SCHIP1 (BioGRID) [PMID 20195357]; ISG15 (BioGRID) [PMID 34599178]; ITGA2 (BioGRID) [PMID 16762342]; ITGB2 (BioGRID) [PMID 16762342]; JARID2 (BIND) [PMID 15542826]; JAZF1 (IntAct) [PMID 35016035]; JUN (BIND/IntAct) [PMID 15546613, 25609649].
PSMD4 interacts with KBTBD4 (BioGRID) [PMID 33417871]; KCNK3 (IntAct) [PMID 36012204]; KDELR1 (IntAct/BioGRID) [PMID 28514442]; KDM5A (BIND) [PMID 15949438]; KEAP1 (BioGRID) [PMID 30126895]; KIF14 (BioGRID) [PMID 31586073]; KIF5B (BioGRID) [PMID 35831314]; KIFBP (BioGRID) [PMID 26344197]; KLC1 (BioGRID) [PMID 35831314]; KLF16 (IntAct/BioGRID) [PMID 35140242]; KLF8 (IntAct/BioGRID) [PMID 35140242]; LAGE3 (BioGRID) [PMID 26344197]; LARP7 (BioGRID) [PMID 29845934]; LRRK2 (IntAct/BioGRID) [PMID 31046837]; MAF (BioGRID) [PMID 32842143]; MAP1B (BioGRID) [PMID 35777956]; MAP1LC3A (BioGRID) [PMID 23459205]; MAP3K1 (BioGRID) [PMID 25260751]; MAPK6 (IntAct/BioGRID) [PMID 26972000]; MAPT (IntAct) [PMID 26269332, 35063084]; MAX (BIND) [PMID 12808131]; MB (BioGRID) [PMID 12601813]; MBD1 (BIND) [PMID 14633992]; MCFD2 (BioGRID) [PMID 26344197]; MCM5 (BioGRID) [PMID 26344197].
PSMD4 interacts with MDC1 (BioGRID) [PMID 22661229]; MDH2 (BioGRID) [PMID 12601813]; MDM2 (BioGRID) [PMID 19240029, 20479273, 22350919, 22659184, 24121268]; MECP2 (BIND) [PMID 14633992]; MED6 (BIND) [PMID 15808511]; MEPCE (BioGRID) [PMID 29845934]; METTL14 (BioGRID) [PMID 36597993]; MFN2 (BioGRID) [PMID 32877691]; MKRN1 (BioGRID) [PMID 31640799]; MSH6 (IntAct/HPRD) [PMID 16990800]; MYC (IntAct/BioGRID) [PMID 17314511, 29467282, 36424410]; MYH7 (BioGRID) [PMID 12601813]; MYO10 (BioGRID) [PMID 36861887]; MYOD1 (BioGRID/HPRD) [PMID 9235903]; NAA40 (BioGRID) [PMID 33916271]; NAP1L1 (IntAct/HPRD) [PMID 16990800]; NCAPD3 (BioGRID) [PMID 26344197]; NEDD4 (BioGRID) [PMID 19240029, 22350919, 26205498, 30287686]; NEDD4L (BioGRID) [PMID 20542005]; NEDD8 (BioGRID/HPRD) [PMID 11585840, 33665565]; NEURL4 (IntAct/BioGRID) [PMID 29426014]; NFX1 (BioGRID) [PMID 31059266]; NOS2 (BioGRID) [PMID 23438482]; NPM1 (BioGRID) [PMID 23402259]; NTRK1 (BioGRID) [PMID 25921289].
PSMD4 interacts with NUB1 (BioGRID/HPRD) [PMID 11585840, 16171779, 22434192, 27214791]; NUBP2 (BioGRID) [PMID 22939629]; NUPR1 (IntAct/DIP/BioGRID) [PMID 16478804, 19650074, 32780723]; OGT (BioGRID) [PMID 32994395]; PAAF1 (BioGRID) [PMID 27114451, 33961781, 35831314]; PAGE4 (BioGRID) [PMID 32698014]; PARP1 (BIND) [PMID 15808511]; PAX3 (BioGRID/HPRD) [PMID 17662948]; PCNT (IntAct) [PMID 17891176]; PDIA4 (BioGRID) [PMID 26344197]; PDIA6 (BioGRID) [PMID 26344197]; PELO (IntAct/HPRD) [PMID 16990800]; PHB1 (BioGRID) [PMID 27025967]; PIH1D1 (IntAct) [PMID 24656813]; PIK3C3 (BioGRID) [PMID 33637724]; PITHD1 (BioGRID) [PMID 27114451]; PLEKHA4 (BioGRID) [PMID 31091453]; POLE (BioGRID) [PMID 26344197]; POLR2A (BIND) [PMID 15899964]; PPIA (BioGRID) [PMID 26344197]; PPM1D (IntAct/BioGRID) [PMID 27880917]; PPP6C (BioGRID) [PMID 27684187]; PRKN (BioGRID) [PMID 12634850, 19240029, 19875440, 20810900, 21348451, 22350919 and 7 more]; PRMT1 (BioGRID) [PMID 34619150, 34728620]; PRNP (BioGRID) [PMID 36543142].
PSMD4 interacts with PRPS2 (IntAct) [PMID 25036637]; PSMA1 (IntAct/BioGRID) [PMID 22939629, 24429290, 26344197, 27114451, 29636472, 30254168 and 3 more]; PSMA2 (IntAct/BioGRID/HPRD) [PMID 16990800, 19193609, 22939629, 24121268, 26344197, 27114451 and 4 more]; PSMA3 (IntAct/BioGRID/HPRD) [PMID 16990800, 26344197, 27114451, 29636472, 30479383, 33239621 and 1 more]; PSMA4 (IntAct/BioGRID) [PMID 22939629, 26344197, 27114451, 29636472, 30479383, 35271311 and 1 more]; PSMA5 (IntAct/BioGRID/HPRD) [PMID 16990800, 22939629, 26344197, 27114451, 29426014, 29636472 and 3 more]; PSMA6 (IntAct/BioGRID/HPRD) [PMID 16990800, 19781552, 22939629, 26344197, 27114451, 29636472 and 3 more]; PSMA7 (IntAct/BioGRID/HPRD) [PMID 16678104, 16990800, 17646385, 22939629, 26344197, 27114451 and 4 more]; PSMB1 (IntAct/BioGRID/HPRD) [PMID 16990800, 22939629, 26344197, 27114451, 29636472, 30479383 and 2 more]; PSMB10 (BioGRID) [PMID 26344197]; PSMB2 (IntAct/BioGRID) [PMID 22939629, 26344197, 27114451, 29636472, 30479383, 35271311 and 1 more]; PSMB3 (IntAct/BioGRID) [PMID 22939629, 26344197, 27114451, 28514442, 29636472, 30479383 and 2 more]; PSMB4 (IntAct/BioGRID) [PMID 22939629, 26344197, 27114451, 29636472, 30479383, 35271311 and 1 more]; PSMB5 (IntAct/BioGRID) [PMID 22939629, 24121268, 26344197, 27114451, 29636472, 30479383 and 2 more]; PSMB6 (IntAct/BioGRID) [PMID 22939629, 26344197, 27114451, 29636472, 30479383, 35271311 and 1 more]; PSMB7 (IntAct/BioGRID/HPRD) [PMID 16990800, 22939629, 26344197, 27114451, 29636472, 30479383 and 2 more]; PSMB8 (BioGRID) [PMID 26344197, 35831314]; PSMB9 (IntAct/BioGRID) [PMID 26186194, 28514442, 33961781]; PSMC1 (IntAct/BioGRID/HPRD) [PMID 16990800, 22863883, 22939629, 23209776, 23212908, 24121268 and 9 more]; PSMC2 (IntAct/BioGRID/HPRD) [PMID 16990800, 17911097, 21628461, 22863883, 22921402, 22939629 and 11 more]; PSMC3 (IntAct/BioGRID/HPRD) [PMID 16990800, 22939629, 24811749, 26344197, 27114451, 28292943 and 5 more]; PSMC4 (IntAct/BioGRID/HPRD) [PMID 16990800, 22863883, 22939629, 23212908, 24811749, 26344197 and 8 more]; PSMC5 (IntAct/BioGRID/HPRD) [PMID 16990800, 17646385, 19589775, 22939629, 24811749, 26344197 and 8 more]; PSMC6 (IntAct/BioGRID/HPRD) [PMID 16990800, 17911097, 22863883, 22939629, 23212908, 24811749 and 7 more]; PSMD1 (IntAct/BioGRID) [PMID 16990800, 19781552, 22863883, 22939629, 26344197, 27114451 and 6 more].
PSMD4 interacts with PSMD10 (IntAct/BioGRID) [PMID 17353931, 19349277, 22939629, 26344197, 27114451, 33961781 and 2 more]; PSMD11 (IntAct/BioGRID/HPRD) [PMID 16990800, 22939629, 24121268, 24811749, 26344197, 27114451 and 6 more]; PSMD12 (IntAct/BioGRID/HPRD) [PMID 16990800, 22939629, 24811749, 26344197, 27114451, 27342858 and 6 more]; PSMD13 (IntAct/BioGRID/HPRD) [PMID 16990800, 17353931, 22863883, 22939629, 24811749, 26344197 and 7 more]; PSMD14 (IntAct/BioGRID) [PMID 17323924, 19412159, 19781552, 22939629, 24121268, 24743594 and 16 more]; PSMD2 (IntAct/BioGRID/HPRD) [PMID 16990800, 17646385, 22863883, 22939629, 24121268, 24256120 and 10 more]; PSMD3 (IntAct/BioGRID) [PMID 16990800, 22863883, 22939629, 24811749, 26344197, 27114451 and 6 more]; PSMD5 (IntAct/BioGRID) [PMID 19490896, 22921402, 28514442, 33961781, 35831314]; PSMD6 (IntAct/BioGRID/HPRD) [PMID 16990800, 17353931, 22939629, 24811749, 26344197, 27114451 and 6 more]; PSMD7 (IntAct/BioGRID) [PMID 19615732, 22863883, 22939629, 24811749, 26186194, 26344197 and 8 more]; PSMD8 (IntAct/BioGRID) [PMID 16990800, 20542005, 22863883, 22906049, 22939629, 24811749 and 7 more]; PSMD9 (BioGRID) [PMID 26344197, 27114451, 33961781, 35831314]; PSME1 (BioGRID) [PMID 27114451, 35271311, 35831314]; PSME2 (BioGRID) [PMID 35831314]; PSME3 (IntAct/BioGRID) [PMID 19349277, 24811749, 27114451]; PSME3IP1 (BioGRID) [PMID 35271311]; PSME4 (BioGRID) [PMID 27114451, 35271311]; PSMF1 (BioGRID) [PMID 35271311]; PSMG1 (BioGRID) [PMID 35271311]; PTEN (BioGRID) [PMID 30673593]; PTPN2 (IntAct/BioGRID) [PMID 27114451, 27880917, 28675297]; PTPN6 (IntAct/BioGRID) [PMID 28330616]; PTPRA (BioGRID) [PMID 28675297]; PTPRM (BioGRID) [PMID 28675297]; PXMP2 (BioGRID) [PMID 34079125].
PSMD4 interacts with RAD23A (BIND/IntAct/BioGRID/HPRD) [PMID 10488153, 11827521, 12970176, 14557549, 14621999, 16105547 and 8 more]; RAD23B (IntAct/BioGRID/HPRD) [PMID 10488153, 12832454, 14585839, 16990800, 17662948, 20059542 and 3 more]; RANBP2 (HPRD) [PMID 17911097]; RARA (BioGRID) [PMID 23402259]; RASSF8 (IntAct/BioGRID/HPRD) [PMID 16189514]; RB1 (BIND) [PMID 15949438]; RBCK1 (BioGRID) [PMID 19796170, 22517668]; RBL2 (BIND) [PMID 15525513, 15861133]; RBM11 (IntAct) [PMID 35914814]; RCL1 (HPRD) [PMID 16990800]; RELA (BioGRID) [PMID 26476452]; RHOBTB1 (BIND) [PMID 15949438]; RNF11 (BioGRID) [PMID 23751493]; RNF4 (BioGRID) [PMID 29180619]; RNF43 (BioGRID) [PMID 35676246]; RPA1 (BioGRID) [PMID 22661229]; RPN1 (IntAct) [PMID 24811749]; RPN2 (IntAct) [PMID 24811749]; RPS12 (BioGRID) [PMID 22863883]; RPS20 (BioGRID) [PMID 34079125]; RPS27A (BIND/DIP/BioGRID/HPRD) [PMID 9488668, 15826667, 16007098, 28292943, 35271311]; RPS6 (BioGRID) [PMID 34079125]; S100P (BioGRID) [PMID 22939629]; SCHIP1 (IntAct/BioGRID) [PMID 20195357]; SEM1 (IntAct/BioGRID) [PMID 15610744, 16239144, 24811749, 27342858, 28396413, 30479383 and 1 more].
PSMD4 interacts with SERF2 (HPRD) [PMID 16990800, 17911097]; SHANK3 (IntAct/BioGRID) [PMID 21653829]; SIAH2 (BioGRID) [PMID 19240029, 22350919]; SLC16A11 (IntAct) [PMID 28666119]; SMARCA4 (BIND) [PMID 15780937]; SMURF1 (BioGRID) [PMID 20804422]; SMYD2 (IntAct/BioGRID) [PMID 24981860]; SNAI1 (BioGRID) [PMID 29331416]; SNRNP200 (IntAct) [PMID 24811749]; SOD1 (BioGRID) [PMID 15358145]; SPRTN (BioGRID) [PMID 23254330]; SQSTM1 (BioGRID) [PMID 15340068]; SREBF2 (IntAct/BioGRID) [PMID 20936779]; STUB1 (BioGRID/HPRD) [PMID 11146632, 19240029, 21855799, 22350919, 26344197, 32723828]; SWSAP1 (IntAct) [PMID 31665741]; TAF1 (BIND) [PMID 12808131, 15899964, 15988478]; TAF6 (BioGRID) [PMID 35831314]; TCF3 (BioGRID/HPRD) [PMID 9235903]; TCP11L1 (IntAct/BioGRID) [PMID 32296183]; TERF1 (BioGRID) [PMID 27214791]; TERF2IP (BioGRID) [PMID 34079125]; TGM2 (BioGRID) [PMID 19931242]; THBS1 (BioGRID) [PMID 15095410]; THRA (BIND) [PMID 15808511]; TIPARP (BioGRID) [PMID 35439318].
PSMD4 interacts with TMEM129 (BioGRID) [PMID 24807418]; TMEM31 (BioGRID) [PMID 33961781]; TMEM67 (IntAct/BioGRID) [PMID 26638075]; TNFRSF21 (BioGRID) [PMID 24829148]; TNIP2 (BioGRID) [PMID 27609421]; TP53 (BioGRID) [PMID 20479273, 24121268, 31647545]; TP53BP1 (IntAct/BioGRID) [PMID 29656893]; TPD52L2 (BioGRID) [PMID 22939629]; TRAF6 (IntAct) [PMID 14743216]; TRIM14 (BioGRID) [PMID 29053956]; TRIM28 (BioGRID) [PMID 29955894]; TRIM63 (BioGRID) [PMID 19240029, 22350919]; TRIM67 (BioGRID) [PMID 36215168]; TXNIP (BioGRID) [PMID 29378950]; TXNL1 (BioGRID) [PMID 19349277, 22863883, 27114451]; UBA1 (IntAct) [PMID 25260751]; UBA52 (DIP/BioGRID/HPRD) [PMID 9488668, 15826667, 16007098, 28292943]; UBAC1 (BioGRID) [PMID 16227581]; UBB (IntAct/DIP/BioGRID/HPRD) [PMID 9488668, 15826667, 16007098, 17662948, 28292943, 30479383]; UBC (IntAct/DIP/BioGRID/HPRD) [PMID 8570649, 9488668, 12095625, 14585839, 15826667, 16007098 and 22 more]; UBD (BioGRID) [PMID 22434192]; UBE2C (BioGRID) [PMID 20007692]; UBE2M (BioGRID) [PMID 28581483]; UBE2N (IntAct) [PMID 25260751]; UBE2V1 (IntAct) [PMID 25260751].
PSMD4 interacts with UBE3A (IntAct/BioGRID) [PMID 19240029, 21653829, 22350919, 22645313, 24743594, 25633294 and 6 more]; UBE3C (BioGRID) [PMID 27114451, 35271311]; UBLCP1 (IntAct/BioGRID) [PMID 27114451, 27880917]; UBQLN1 (IntAct/BioGRID/HPRD) [PMID 11827521, 15147878, 16862145, 17082820, 20059542, 27114451 and 3 more]; UBQLN2 (IntAct/BioGRID/HPRD) [PMID 11827521, 20059542, 24811749, 27114451, 30442662, 30664872 and 1 more]; UBQLN4 (BioGRID) [PMID 15280365, 18079109, 24256120, 29666234, 30664872]; UBXN1 (BioGRID) [PMID 15362974]; UCHL5 (IntAct/BioGRID) [PMID 17139257, 18922472, 19490896, 19615732, 22863883, 26186194 and 5 more]; UFL1 (BioGRID) [PMID 32807901]; USP14 (IntAct/BioGRID) [PMID 19349277, 19615732, 27114451, 30425250, 31740976, 31901637]; USP15 (BioGRID) [PMID 28276505]; USP7 (BioGRID) [PMID 31647545, 31775559, 34619150]; VCP (BioGRID) [PMID 15362974, 24196352, 27114451, 35831314]; VIRMA (BioGRID) [PMID 29507755]; WDHD1 (BioGRID) [PMID 35831314]; WWP2 (BioGRID) [PMID 35331737]; XPC (BioGRID) [PMID 25118285]; XRCC6 (BioGRID) [PMID 30585729, 35271311]; ZBTB33 (BIND) [PMID 15543138]; ZNF24 (BioGRID) [PMID 26344197]; ZNF598 (BioGRID) [PMID 28685749]; ZRANB1 (BioGRID) [PMID 35944360].
PSMD4 is in a complex with ADRM1 (IntAct) [PMID 14681455, 19489727, 29636472]; PSMA1 (IntAct/CORUM) [PMID 11676531, 11812135, 14681455, 19489727, 29636472]; PSMA2 (IntAct/CORUM) [PMID 11676531, 11812135, 14681455, 19489727, 29636472]; PSMA3 (IntAct/CORUM) [PMID 11676531, 11812135, 14681455, 19489727, 29636472]; PSMA4 (IntAct/CORUM) [PMID 11676531, 11812135, 14681455, 19489727, 29636472]; PSMA5 (IntAct/CORUM) [PMID 11676531, 11812135, 14681455, 19489727, 29636472]; PSMA6 (IntAct/CORUM) [PMID 11676531, 11812135, 14681455, 19489727, 29636472]; PSMA7 (IntAct/CORUM) [PMID 11676531, 11812135, 14681455, 19489727, 29636472]; PSMB1 (IntAct/CORUM) [PMID 11676531, 11812135, 14681455, 19489727, 29636472]; PSMB2 (IntAct/CORUM) [PMID 11676531, 11812135, 14681455, 19489727, 29636472]; PSMB3 (IntAct/CORUM) [PMID 11676531, 11812135, 14681455, 19489727, 29636472]; PSMB4 (IntAct/CORUM) [PMID 11676531, 11812135, 14681455, 19489727, 29636472]; PSMB5 (IntAct/CORUM) [PMID 11676531, 11812135, 14681455, 19489727, 29636472]; PSMB6 (IntAct/CORUM) [PMID 11676531, 11812135, 14681455, 19489727, 29636472]; PSMB7 (IntAct/CORUM) [PMID 11676531, 11812135, 14681455, 19489727, 29636472]; PSMC1 (IntAct/CORUM) [PMID 9148964, 11676531, 11812135, 14681455, 19489727, 29636472]; PSMC2 (IntAct/CORUM) [PMID 9148964, 11676531, 11812135, 14681455, 19489727, 29636472]; PSMC3 (IntAct/CORUM) [PMID 9148964, 11676531, 11812135, 14681455, 19489727, 29636472]; PSMC4 (IntAct/CORUM) [PMID 9148964, 11676531, 11812135, 14681455, 19489727, 29636472]; PSMC5 (IntAct/CORUM) [PMID 9148964, 11676531, 11812135, 14681455, 19489727, 29636472]; PSMC6 (IntAct/CORUM) [PMID 9148964, 11676531, 11812135, 14681455, 19489727, 29636472]; PSMD1 (IntAct/CORUM) [PMID 9148964, 11676531, 14681455, 19489727, 29636472]; PSMD10 (CORUM) [PMID 9148964, 11676531]; PSMD11 (IntAct/CORUM) [PMID 9148964, 11676531, 14681455, 19489727, 29636472]; PSMD12 (IntAct/CORUM) [PMID 9148964, 11676531, 14681455, 19489727, 29636472].
PSMD4 is in a complex with PSMD13 (IntAct/CORUM) [PMID 9148964, 11676531, 11812135, 14681455, 19489727, 29636472]; PSMD14 (IntAct/CORUM) [PMID 9148964, 11676531, 14681455, 19489727, 29636472]; PSMD2 (IntAct/CORUM) [PMID 9148964, 11676531, 14681455, 19489727, 29636472]; PSMD3 (IntAct/CORUM) [PMID 9148964, 11676531, 14681455, 19489727, 29636472]; PSMD5 (CORUM) [PMID 9148964, 11676531]; PSMD6 (IntAct/CORUM) [PMID 9148964, 11676531, 14681455, 19489727, 29636472]; PSMD7 (IntAct/CORUM) [PMID 9148964, 11676531, 14681455, 19489727, 29636472]; PSMD8 (IntAct/CORUM) [PMID 9148964, 11676531, 14681455, 19489727, 29636472]; PSMD9 (CORUM) [PMID 9148964, 11676531]; PSME1 (CORUM) [PMID 11676531]; PSME2 (CORUM) [PMID 11676531]; SEM1 (IntAct) [PMID 14681455, 19489727, 29636472].